MACROD1 (Homo sapiens): relations recorded in MSigDB transcription factor motif sets

MACROD1 has its expression controlled by FOXM1; MYC; MYOG; REPIN1; SF1; SP1; TCF3; UBP1.